pleated septate junction
Drosophila melanogaster, Gene Ontology annotations

A septate junction in which regular arrays of electron-dense septae span the intermembrane space.

Identifier: GO:0005919
Parent terms: is a septate junction
Aspect: cellular component
Evidence codes: IDA direct assay

Genes annotated directly (5):
- kune (kune-kune): located in, IDA PMID:22854041
- Mdr65 (Multi drug resistance 65): located in, IDA PMID:19295159
- moody (moody): located in, IDA PMID:19295159
- Nrg (Neuroglian): located in, IDA PMID:15459097
- Nrx-IV (Neurexin IV): located in, IDA PMID:15459097
